Organism: Rattus norvegicus
Source: Gene Ontology annotations
Aspect: biological process
Evidence codes: IEA electronic annotation; ISO sequence orthology

Genes annotated directly (1):
- Lrrk2 (leucine-rich repeat kinase 2): involved in, IEA; ISO

Genes annotated directly: acts upstream of or within, ISO (4):
Mir132, Mir212, Rac1, Rac3

Further genes annotated to more specific terms (13):
- Nox1 (NADPH oxidase 1)
- Gsk3b (glycogen synthase kinase 3 beta)
- Ednrb (endothelin receptor type B)
- Ngf (nerve growth factor)
- Bcl2 (BCL2, apoptosis regulator)
- Opa1 (OPA1, mitochondrial dynamin like GTPase)
- Tbx6 (T-box transcription factor 6)
- Mir133b (microRNA 133b)
- Ret (ret proto-oncogene)
- Ak1 (adenylate kinase 1)
- Bcl11a (BCL11 transcription factor A)
- Map3k13 (mitogen-activated protein kinase kinase kinase 13)
- Mtor (mechanistic target of rapamycin kinase)

GO term: regulation of neuron maturation
Any process that modulates the frequency, rate or extent of neuron maturation, the process leading to the attainment of the full functional capacity of a neuron. This process is independent of morphogenetic change.
Identifier: GO:0014041
Parent terms: is a regulation of neuron differentiation; is a regulation of cell maturation
Regulates: regulates neuron maturation
Child terms with annotated genes: positive regulation of neuron maturation (7); negative regulation of neuron maturation (6); regulation of neuron remodeling (1)
